# Usher syndrome type 2D

Organism: Homo sapiens
Source: GenCC gene-disease validity submissions

Genes (1):
- WHRN (whirlin): moderate (autosomal recessive, Ambry Genetics); definitive (unknown, ClinGen); strong (autosomal recessive, Labcorp Genetics (formerly Invitae)) PMID:17171570 PMID:22147658; definitive (autosomal recessive, G2P) PMID:17171570 PMID:22147658; 1 more

Identifier: MONDO:0012662
